FGF21 (Homo sapiens): relations recorded in curated interaction databases

FGF21 interacts with BAG6 (IntAct) [PMID 32814053]; CASP6 (IntAct) [PMID 32814053]; CDC25A (IntAct/BioGRID) [PMID 21988832]; CDH7 (IntAct/BioGRID) [PMID 21988832]; DNALI1 (IntAct) [PMID 32814053]; ELAVL1 (BioGRID) [PMID 19322201]; FKBP1A (IntAct) [PMID 32814053]; HMGCS1 (BioGRID) [PMID 19953087]; HSPA2 (IntAct) [PMID 32814053]; KLB (IntAct/HPRD) [PMID 19059246]; KLF11 (IntAct) [PMID 32814053]; LAMP2 (IntAct) [PMID 32814053]; MAPK7 (IntAct/BioGRID) [PMID 21988832]; NEDD4 (BioGRID) [PMID 19953087]; NFE2L2 (BioGRID) [PMID 35380342]; SGTA (IntAct/BioGRID) [PMID 32296183]; SGTB (IntAct/BioGRID) [PMID 32296183]; TNS2 (IntAct/BioGRID) [PMID 25814554]; YPEL3 (BioGRID) [PMID 32296183].
FGF21 is in a complex with FGFR1 (CORUM) [PMID 15689573, 17452648, 22248288]; FGFR4 (CORUM) [PMID 15689573, 17452648]; KLB (CORUM) [PMID 17452648, 22248288].